Regulator: MED16 (mediator complex subunit 16)
Species: Homo sapiens
Database: RegNetwork

Targets (1):
- MED9 (mediator complex subunit 9)
